Ferroptosis suppressors, FerrDb: gene and evidence
Organism: Homo sapiens

RBM15: RBM15 silencing promotes ferroptosis by regulating the TGF-β/Smad2 pathway in lung cancer [RBM15 promotes (TGF-beta/Smad2), (TGF-beta/Smad2) inhibits Ferroptosis; validated; PMID 36715115] RBM15 promoted DDP resistance in LC cells through inhibition of ferroptosis [RBM15 promotes KDM5B, KDM5B inhibits Ferroptosis; validated; PMID 39039611]
FGF4: Fgf4 deficiency led to the aggravation of ferroptosis, with a decline of CISD3 in ConA-induced AIH [FGF4 promotes CISD3, CISD3 inhibits Ferroptosis; validated; PMID 36702076]
FOXA2: FOXA2 suppression induces ferroptosis in CRC cell lines [FOXA2 promotes (NRF2/GPX4), (NRF2/GPX4) inhibits Ferroptosis; validated; PMID 37875418]
YTHDC1: YTHDC1 activates the NRF2/HO1 pathway by upregulating SIRT1 to ameliorate Erastin-induced ferroptosis [YTHDC1 promotes SIRT1, SIRT1 promotes (NRF2/HO1), (NRF2/HO1) inhibits Ferroptosis; validated; PMID 36935054]
MIR432: miR-432-5p Inhibits the Ferroptosis in Cardiomyocytes Induced by Hypoxia/Reoxygenation via Activating Nrf2/SLC7A11 Axis by Degrading Keap1 [MIR432 inhibits Keap1, Keap1 inhibits (Nrf2/SLC7A11), (Nrf2/SLC7A11) inhibits Ferroptosis; validated; PMID 37822721]
PRMT8: Moreover, PRMT8 overexpression inhibited ferroptosis and M1 macrophage polarization in rats with SCI [PRMT8 promotes H3K4, H3K4 promotes GDNF, GDNF inhibits Ferroptosis; validated; PMID 36914965]
NDUFA4: NDUFA4 promotes the progression of head and neck paraganglioma by inhibiting ferroptosis [NDUFA4 inhibits Ferroptosis; validated; PMID 37602474]
PGAM5: PGAM5 reduced Ferroptosis in models of heart failure [PGAM5 inhibits Keap1, Keap1 inhibits Nrf2, Nrf2 inhibits Ferroptosis; validated; PMID 36780919]
Sestrin2: These data confirmed that Sestrin2 reduced inflammation and ferroptosis in model of ADMI by LKB1-mediated AMPK activation [Sestrin2 promotes LKB1, LKB1 promotes AMPK, AMPK inhibits Ferroptosis; validated; PMID 37183711]
TSPO: Mitochondrial TSPO Promotes Hepatocellular Carcinoma Progression through Ferroptosis Inhibition and Immune Evasion [TSPO promotes NRF2, NRF2 inhibits Ferroptosis; validated; PMID 36994647]
ZNF488: Overexpression of ZNF488 supports pancreatic cancer cell proliferation and tumorigenesis through inhibition of ferroptosis via regulating SCD1-mediated unsaturated fatty acid metabolism [ZNF488 promotes SCD1, SCD1 inhibits Ferroptosis; validated; PMID 37986084]
ITGB2-AS1: LncRNA ITGB2-AS1 promotes cisplatin resistance of non-small cell lung cancer by inhibiting ferroptosis via activating the FOSL2/NAMPT axis [ITGB2-AS1 promotes NAMPT, NAMPT inhibits Ferroptosis; validated; PMID 37370246]
FHOD1: FHOD1 is upregulated in glioma cells and attenuates ferroptosis of glioma cells by targeting HSPB1 signaling [FHOD1 promotes HSPB1, HSPB1 inhibits Ferroptosis; validated; PMID 37211949]
IL-10: IL-10 protects against OPC ferroptosis by modulating the STAT3/DLK1/ACC axis [IL-10 promotes STAT3, STAT3 promotes DLK1, DLK1 inhibits ACC, ACC promotes Ferroptosis; validated; PMID 38070317]
METRNL: Metrnβ knockdown in lung tissue exacerbated LPS-induced ALI and ferroptosis in mice [METRNL promotes SIRT1, SIRT1 inhibits P53, P53 inhibits SLC7A11, SLC7A11 inhibits Ferroptosis; validated; PMID 37880599]
TEAD1: TEA Domain Transcription Factor 1 Inhibits Ferroptosis and Sorafenib Sensitivity of Hepatocellular Carcinoma Cells [TEAD1 promotes SLC3A2, SLC3A2 promotes mTORC1, mTORC1 promotes GPX4, GPX4 inhibits Ferroptosis; validated; PMID 36680650]
MIR20A: miR-20a-5p attenuates IRI- and ATP depletion–induced ferroptosis [miR20A inhibits ACSL4, ACSL4 promotes Ferroptosis; validated; PMID 36695612]
MTCH1: MTCH1 was a potent ferroptosis suppressor in cervical cancer [MTCH1 promotes FoxO1, FoxO1 promotes GPX4, GPX4 inhibits Ferroptosis; validated; PMID 37550282]
SLC38A5: Inhibition of SLC38A5 Induces Ferroptosis in Gemcitabine-Resistant Pancreatic Cancer Cells [SLC38A5 promotes SREBP1, SREBP1 promotes SCD1, SCD1 inhibits Ferroptosis; validated; PMID 37887353] SLC38A5 suppresses ferroptosis through glutamine-mediated activation of the PI3K/AKT/mTOR signaling in osteosarcoma [SLC38A5 promotes PI3K, PI3K promotes Akt, Akt promotes mTOR, mTOR inhibits Ferroptosis; validated; PMID 39511570]
EIF3H: We also found that the deletion of EIF3H prompted ferroptosis in HCC cells [EIF3H promotes OGT, OGT inhibits Ferroptosis; validated; PMID 37559097]
OGT: These data indicated that OGT expression can suppress ferroptosis promoted by EIF3H in HCC cells [OGT inhibits Ferroptosis; validated; PMID 37559097]
PRKD2: Collectively, our study revealed that abrogation of PKD2 could aggravate ferritinophagy-mediated ferroptosis by promoting autophagosome-lysosome fusion and enhance efficacy of carboplatin in LUAD [PRKD2 promotes FTH1, FTH1 inhibits Ferroptosis; validated; PMID 37951334]
FTX: LncRNA FTX Inhibits Ferroptosis of Hippocampal Neurons Displaying Epileptiform Discharges In vitro Through the miR-142-5p/GABPB1 Axis [FTX inhibits miR-142-5p, miR-142-5p promotes GABPB1, GABPB1:+: Ferroptosis; validated; PMID 37121382]
PGAM1: PGAM1 Inhibition Promotes HCC Ferroptosis and Synergizes with Anti-PD-1 Immunotherapy [PGAM1 promotes AKT, AKT promotes LCN2, LCN2 inhibits Ferroptosis; validated; PMID 37705495]
AKT: Mechanistically, AKT activation suppresses the Nrf2 E3 ligase βTrCP, which results in constitutive activation of Nrf2-mediated gene transcription and resistance to ferroptotic cell death [AKT inhibits GSK3β, GSK3β inhibits Nrf2, Nrf2 inhibits Ferroptosis; validated; PMID 36648507]
